GO0006418 trna aminoacylation for protein translation
Mus musculus, miEAA, miRWalk GO mature

microRNAs (7):
mmu-miR-340-5p, mmu-miR-541-5p, mmu-miR-30e-5p, mmu-miR-7b-5p, mmu-miR-425-5p, mmu-miR-15a-5p, mmu-miR-297a-5p
